cellular response to interleukin-1
Danio rerio, Gene Ontology annotations

Any process that results in a change in state or activity of a cell (in terms of movement, secretion, enzyme production, gene expression, etc.) as a result of an interleukin-1 stimulus.

Identifier: GO:0071347
Synonyms: cellular response to IL-1
Parent terms: is a response to interleukin-1; is a cellular response to cytokine stimulus
Child terms with annotated genes: interleukin-1-mediated signaling pathway (2)
Aspect: biological process
Evidence codes: ISS sequence or structural similarity

Genes annotated directly (1):
- rbmx (RNA binding motif protein X-linked): involved in, ISS

Further genes annotated to more specific terms (2):
- irak1 (interleukin 1 receptor associated kinase 1)
- irak3 (interleukin 1 receptor associated kinase 3)
